microRNA set: lysosomal protein catabolic process (GO:1905146)
Species: Homo sapiens
Database: miEAA, GO Annotations indirect mature

microRNAs (118):
hsa-miR-8485, hsa-miR-6736-5p, hsa-miR-6776-5p, hsa-miR-93-3p, hsa-miR-3074-5p, hsa-miR-451b, hsa-miR-187-3p, hsa-miR-6502-3p, hsa-miR-616-5p, hsa-miR-570-3p, hsa-miR-6895-3p, hsa-miR-488-3p, hsa-miR-7151-3p, hsa-miR-7-5p, hsa-miR-1236-3p, hsa-miR-146a-3p, hsa-miR-6838-5p, hsa-miR-124-3p, hsa-miR-4471, hsa-miR-5681a, hsa-miR-497-5p, hsa-miR-3119, hsa-miR-1262, hsa-miR-606, hsa-miR-6746-3p,
hsa-miR-6131, hsa-miR-15b-5p, hsa-miR-103a-3p, hsa-miR-3124-3p, hsa-miR-1276, hsa-miR-301b-5p, hsa-miR-27a-5p, hsa-miR-6742-3p, hsa-miR-873-5p, hsa-miR-6849-3p, hsa-miR-27a-3p, hsa-miR-4659a-5p, hsa-miR-6786-3p, hsa-miR-375-3p, hsa-miR-32-5p, hsa-miR-548aj-5p, hsa-miR-383-5p, hsa-miR-301a-5p, hsa-miR-8059, hsa-miR-4701-3p, hsa-miR-138-2-3p, hsa-miR-6848-3p, hsa-miR-5590-5p, hsa-miR-3914, hsa-miR-92a-3p,
hsa-miR-378a-3p, hsa-miR-6739-3p, hsa-miR-372-5p, hsa-miR-6756-3p, hsa-miR-4772-5p, hsa-miR-4423-5p, hsa-miR-4326, hsa-miR-4659b-5p, hsa-miR-6512-3p, hsa-miR-3152-3p, hsa-miR-4776-3p, hsa-miR-642b-5p, hsa-miR-744-3p, hsa-miR-1301-5p, hsa-miR-4268, hsa-miR-373-5p, hsa-miR-593-3p, hsa-miR-3192-3p, hsa-miR-4786-3p, hsa-miR-6730-5p, hsa-miR-4766-5p, hsa-miR-548f-5p, hsa-miR-92b-3p, hsa-miR-4537, hsa-miR-548c-3p,
hsa-miR-548x-5p, hsa-miR-6720-5p, hsa-miR-4653-5p, hsa-miR-4438, hsa-miR-424-5p, hsa-miR-6818-3p, hsa-miR-548aa, hsa-miR-15a-5p, hsa-miR-1292-5p, hsa-miR-6502-5p, hsa-miR-16-5p, hsa-miR-338-3p, hsa-miR-548p, hsa-miR-6765-3p, hsa-miR-6780a-3p, hsa-let-7b-5p, hsa-miR-371b-5p, hsa-miR-3151-3p, hsa-miR-6843-3p, hsa-miR-140-3p, hsa-miR-3127-3p, hsa-miR-548ap-3p, hsa-miR-195-5p, hsa-miR-4279, hsa-miR-7851-3p,
hsa-miR-548g-5p, hsa-miR-6501-5p, hsa-miR-877-3p, hsa-miR-6736-3p, hsa-miR-3663-5p, hsa-miR-3921, hsa-miR-21-5p, hsa-miR-548t-3p, hsa-miR-7152-5p, hsa-miR-4716-5p, hsa-miR-7111-3p, hsa-miR-3140-3p, hsa-miR-4655-5p, hsa-miR-4530, hsa-miR-377-3p, hsa-miR-371a-5p, hsa-miR-6871-5p, hsa-miR-6881-3p
